MLK7-AS1
Homo sapiens, miEAA, NPInter mature

microRNAs (6):
hsa-miR-375-3p hsa-miR-9-5p hsa-miR-132-3p hsa-miR-129-2-3p hsa-miR-129-5p hsa-miR-212-5p
